Organism: Danio rerio
Source: FishEnrichr library Phenotype GeneRIF
Set type: genes linked to the term through PubMed papers that mention both

Genes (10):
- acvrl1 (activin A receptor like type 1)
- vegfaa (vascular endothelial growth factor Aa)
- sulf1 (sulfatase 1)
- 192346
- cyp26c1 (cytochrome P450 family 26 subfamily C member 1)
- cyp26a1 (cytochrome P450 family 26 subfamily A member 1)
- pnn (pinin, desmosome associated protein)
- rnf213a (ring finger protein 213a)
- gspt1l (G1 to S phase transition 1, like)
- vhl (von Hippel-Lindau tumor suppressor)

Gene list: cranial blood vessel
